Organism: Homo sapiens
Source: DisGeNET, all sources
Class: Disease or Syndrome

Score 0.3 or more (4):
NSD1 APC2 SETD2 NRK

Score 0.1 to 0.3 (1):
PIK3CA

Score below 0.1, mostly text-mined (20):
- NFIX (nuclear factor I X)
- ARSD (arylsulfatase D)
- BDNF (brain derived neurotrophic factor)
- EPHB2 (EPH receptor B2)
- FGFR3 (fibroblast growth factor receptor 3)
- FGFR4 (fibroblast growth factor receptor 4)
- GPC3 (glypican 3)
- IGF1 (insulin like growth factor 1)
- NFIC (nuclear factor I C)
- NGF (nerve growth factor)
- NTF3 (neurotrophin 3)
- PDC (phosducin)
- PREP (prolyl endopeptidase)
- MAPK1 (mitogen-activated protein kinase 1)
- SET (SET nuclear proto-oncogene)
- STK11 (serine/threonine kinase 11)
- UROD (uroporphyrinogen decarboxylase)
- NSD2 (nuclear receptor binding SET domain protein 2)
- CSPG5 (chondroitin sulfate proteoglycan 5)
- RASIP1 (Ras interacting protein 1)

Disease: Sotos' syndrome
UMLS: C0175695
